# Ventricular Dysfunction, Left

Organism: Homo sapiens
Source: Harmonizome dataset CTD Gene-Disease Associations
Set type: disease
Association: gene-disease associations by manual literature curation
Measurement: association by literature curation

Genes (709):
SOD2, NR3C2, INS, CSF3, TNNT2, FAS, IL6, PLN, ATP1A3, NPPB, ATM, ITLN1, ATP2A2, REN, NPPA, MAPK1, MAPK3, CASP3, TNF, TGFB1, EDN1, AGT, BAX, BCL2, VEGFA,
CAT, IL1B, NOS2, CCL2, NOS3, PTGS2, AKT1, COL1A1, FOS, SERPINE1, SLC22A2, CYP3A4, MMP9, FASLG, JUN, ACE, ICAM1, MMP2, RELA, ABCB1, FN1, ADRB1, MYH7, COL3A1, HMOX1,
SOD1, TP53, VCAM1, BCL2L1, MPO, CYBA, CYBB, KCNH2, IFNG, MAPK8, CASP8, ACTA2, CASP9, TIMP1, CASP7, TH, CCN2, PPARG, PRKCD, EGR1, NFKBIA, NCF1, ADRB2, CDKN1A, SLC22A1,
PPARGC1A, NFKB1, CXCL8, PRL, F3, DDIT3, CALCA, CDKN1B, ABCC1, G6PD, NPY, GFAP, IL10, ALB, EIF4EBP1, MAPK14, NOX4, CYP1A2, BDKRB2, EGFR, CAV1, TNFSF10, CREB1, AGTR2, CCND3,
IGF1, MYH6, LEP, FGF2, MAOA, RYR2, SPP1, NOS1, PARP1, ADIPOQ, CREM, ABCG2, BDNF, NR3C1, TAC1, EPO, CD36, CFLAR, TNFRSF10B, GJA1, VIM, AGTR1, CYCS, CYP2D6, SLC22A3,
CDK2, BIRC5, HIF1A, EDNRA, IL4, ODC1, STAT3, MYC, IL2, CYP2C9, PENK, POMC, CCND1, BID, MAPK9, GSK3B, PLAT, CTNNB1, BCL2L11, ADRB3, CRH, GNAS, MCL1, ABCB11, DRD1,
BAK1, GSTP1, CNR1, SGK1, ACO2, NR1I2, CYP1A1, ADRA1B, ERBB2, CDK1, NPHS1, RB1, PPARA, TIMP2, CCL3, KNG1, RAC1, RPS6KB1, ABCC3, TLR4, AIFM1, ABCC4, IL1A, ADRA2A, XIAP,
FLT1, EDNRB, TGFB2, PPP1R12A, THY1, CAMK2A, SPARC, HSPB1, PRKCA, MAP3K5, SLC15A1, ABCC2, MAP2K1, HMGCS1, PDGFB, JUNB, CCNA2, PCNA, THBS1, ADORA2A, APOE, DRD2, XDH, CLU, APOB,
ALDH2, ADRA1D, ELK1, DES, GAL, ALDH1A1, ARC, SLC2A4, CCNB1, KDR, FOSB, GPX1, MTOR, CDC25A, ANGPT1, PPP1R1B, CYP2C8, POSTN, POR, ADORA1, LHB, SLC8A1, MMP13, LOX, SLC22A4,
GSTM1, PMP22, NCF2, IL12A, TNNI3, CXCL1, GAP43, CPT1A, GABRA1, IL18, PLA2G4A, H2AX, BAD, PRKCE, UCP2, PKM, PRKCB, HTR1A, DIABLO, APAF1, BBC3, IL12B, GADD45A, COL1A2, CD40LG,
PPP3CA, ACACA, BMP7, HSPA5, DNMT1, RGS4, DUSP1, NR4A1, RAF1, CHEK2, GRIN2B, LPL, PECAM1, IGFBP4, FOXO3, AVP, FSHB, SLC2A1, FKBP1B, CDKN2A, NPTXR, SERPINH1, ID2, CASP2, LIPE,
PPP2CA, TF, TGFBR2, EFHD1, CYP2E1, STAT1, CTSD, NFE2L2, MAOB, ITGB1, SLC22A5, SMAD3, TFAP2A, PTK2, CEBPB, HCN4, ADM, CYP11B2, TRH, OLR1, PLAU, CKB, NKAIN1, VCL, GAD1,
BECN1, F2, MAP2K2, RRM2, ATP5F1A, CDK4, FASN, CACNA1C, TYMP, HSPD1, SIRT1, GATA4, EIF2AK3, CCNE1, EPOR, TNFRSF1A, GAST, CYP2B6, OXT, RRM2B, TAGLN, TK1, PTGS1, NTS, TFAM,
ANGPT2, SNCA, IKBKB, NTF3, NFATC4, AKT2, ABCC5, SLC22A7, LCN2, ARRB2, CHEK1, PPP1R2, GAPDH, APOA1, TOP2A, PTEN, LMCD1, GDNF, COL4A1, SELP, ROCK1, GRIA2, NOX1, ATF3, RPS6,
CD44, CAV3, S100B, CALR, UGT1A1, UCHL1, PDYN, FOSL1, SQSTM1, GRIN1, DCN, SLC12A3, RET, KCNA5, TPI1, HOMER1, CASP1, RHOA, GABRA4, ERP29, CCL5, TNFRSF10A, UNG, RASD1, ATP1A1,
TYMS, SHC1, NEFH, HSPA1A, PDE4B, APP, ASNS, ACHE, PYGL, GSN, GCLC, IRS1, FOXO1, CXCL10, COMT, GSR, MAP1A, LDLR, FTL, NRP1, ACTA1, IL1RN, SCN5A, GABRG2, SRC,
PER1, SLC29A1, GRIN2A, GSTA3, ETFB, GRK5, CYP1B1, CDKN1C, DLAT, ADA, NGF, MBP, NR1I3, ARL6IP5, HMGCR, HSPA8, PCK1, SLC1A3, EPHX1, RAMP2, HMGCS2, CCND2, CTSL, ABCC6, SLC22A6,
SMAD7, GRIA1, GOT2, IRF9, RAMP1, PIGA, SQLE, ATF4, EGR2, PRDX2, UCP1, GPT, IGFBP5, TJP1, CAPN2, G6PC1, S100A9, PLCD1, CTNND2, ADRA1A, SLC18A2, PLCG1, PTHLH, NQO1, PLG,
TFRC, AQP2, PIK3R1, FABP4, HSPA9, HSP90AA1, BNIP3, PER2, CXCL12, TNFAIP3, ACE2, PLPP2, CASP6, STAR, TIMP3, STMN1, MDM2, DFFA, GRM5, BDKRB1, CD34, FAM107A, GEM, TEK, DHCR24,
TERT, DUSP6, MT1A, TNC, UCP3, ANGPTL2, IGFBP3, TRPV1, TFPI, RELN, SLC6A3, GH1, OPRK1, PRKCI, FADS2, S100A4, SMAD2, ECHS1, XRCC5, SLC15A2, ANXA1, KLF4, EGF, RRAD, HBB,
NPPC, CYP3A5, GSTA2, GPX3, ADCY5, GRINA, CYC1, CITED2, CRP, DUT, VCAN, VDR, MKI67, SYP, MMP1, CARTPT, NTNG1, HSPE1, GOT1, CFTR, TAP1, NES, CBR1, OPRL1, BIN1,
NRF1, CXCR4, SULT1A1, HPCA, CHN1, SLC2A3, FANCI, E2F3, SULT1A3, HBA1, ALAS1, IGFBP1, CASP12, HGF, SLC22A8, CTSB, GCNT2, ERBB4, GSTM3, MAPT, LEPR, BTG2, SP1, ESR1, LITAF,
FDFT1, UGT1A6, GPAM, METRN, DBN1, HRAS, CD14, PDK4, KLK1, PRKCZ, MAP2, KCNA1, FADS1, PLCB1, NBN, MMP3, BSG, CREBBP, JUND, CES2, XRCC1, PPARD, FANCD2, HPSE, NAIP,
EIF4E, MME, PDGFRB, HBEGF, ANG, GAS1, ADORA3, HAMP, GFRA1, ERBB3, PHYH, ABL1, HSD11B1, TXN, HSPA2, CP, ARG1, DKK1, LDHA, RGS2, GRM1, KIT, CDH1, LEFTY2, CXCL2,
CALM1, TGFBR1, RAD51, S100A8, SOX17, ANKRD1, MELK, PKLR, EEF1A1, THNSL2, SPRY1, CRHR1, HSD11B2, TRAF2, BTG3, MAP1B, VDAC1, HTR2C, ANXA2, CCKBR, MT-CO1, CD38, PTP4A1, APEX1, MFN2,
MMP16, HSD17B4, DEPP1, GUCY1B1, MT2A, SRM, PAICS, CHUK, EPHA4, CLIC4, FAM234B, HLA-F, FADD, MCAM, GRK2, SERPINB2, CCNG2, KRT8, S100P, C1QA, HSF1, GSTT1, SCUBE2, GCLM, STAT6,
MFGE8, ITGA2, HDAC1, GCG, SLC1A2, NAB1, HMGB2, ADCY6, MIR21, MAP2K3, UCK2, NUCLEOLIN, FKBPL, ALAS2, BRCA1, CSF2, TSC22D3, AK4, ECE1, ATF2, DRD3, TNFRSF1B, DRD5, SMOC2, ST3GAL6,
NEXN, COL6A3, BCAT1, RPL6, ACACB, S100A11, AMY1A, B2M, SPTAN1, ATF5, COX6A1, SLC47A1, GHRL, ENO3, NUPR1, CRYAB, CYP2C19, SLCO2B1, BIK, DPYD, SYN2, MYL2, THRA, ACADM, IDH2,
XBP1, ENO1, CILP, CDH2, E2F1, ADRA2C, ITGAV, SDC2, KCND2

Link: http://ctdbase.org/detail.go?type=disease&acc=MESH:D018487
